Compound: AGROCLAVINE
Species: Homo sapiens
Database: DGIdb

Targets (5):
- CYP2D6 (cytochrome P450 family 2 subfamily D member 6 (gene/pseudogene)): DTC
- DRD3 (dopamine receptor D3): DTC
- EHMT2 (euchromatic histone lysine methyltransferase 2): DTC
- MAPT (microtubule associated protein tau): DTC
- VDR (vitamin D receptor): DTC
